Organism: Homo sapiens
Source: miEAA, GO Annotations indirect mature

microRNAs (50):
hsa-miR-1-3p, hsa-miR-122-5p, hsa-miR-1228-5p, hsa-miR-135b-3p, hsa-miR-147a, hsa-miR-185-5p, hsa-miR-186-5p, hsa-miR-192-5p, hsa-miR-1976, hsa-miR-215-5p, hsa-miR-25-5p, hsa-miR-26b-5p, hsa-miR-3175, hsa-miR-3185, hsa-miR-335-5p, hsa-miR-411-5p, hsa-miR-4306, hsa-miR-4644, hsa-miR-4719, hsa-miR-4722-3p, hsa-miR-4728-5p, hsa-miR-4767, hsa-miR-483-3p, hsa-miR-497-3p, hsa-miR-5189-3p,
hsa-miR-541-3p, hsa-miR-574-5p, hsa-miR-6125, hsa-miR-6510-5p, hsa-miR-654-5p, hsa-miR-658, hsa-miR-6715a-3p, hsa-miR-6727-3p, hsa-miR-6731-5p, hsa-miR-6747-3p, hsa-miR-6756-5p, hsa-miR-6761-5p, hsa-miR-6766-5p, hsa-miR-6777-3p, hsa-miR-6783-5p, hsa-miR-6818-5p, hsa-miR-6824-5p, hsa-miR-6825-5p, hsa-miR-6832-5p, hsa-miR-6867-5p, hsa-miR-7106-5p, hsa-miR-7154-3p, hsa-miR-8085, hsa-miR-92a-3p, hsa-miR-98-5p

microRNA set: chondroitin 4-sulfotransferase activity (GO:0047756)
